Organism: Rattus norvegicus
Source: Reactome, Enrichment Map gene sets
Note: members projected from human orthologs

Genes (16):
- Pik3r1 (phosphoinositide-3-kinase regulatory subunit 1)
- Il7r (interleukin 7 receptor)
- Irs2 (insulin receptor substrate 2)
- Jak1 (Janus kinase 1)
- Tslp (thymic stromal lymphopoietin)
- Stat3 (signal transducer and activator of transcription 3)
- Pik3r2 (phosphoinositide-3-kinase regulatory subunit 2)
- Pik3r3 (phosphoinositide-3-kinase regulatory subunit 3)
- Stat5b (signal transducer and activator of transcription 5B)
- Il7 (interleukin 7)
- Brwd1 (bromodomain and WD repeat domain containing 1)
- Irs1 (insulin receptor substrate 1)
- H3c15 (H3 clustered histone 15)
- Jak3 (Janus kinase 3)
- Stat5a (signal transducer and activator of transcription 5A)
- Smarca4 (SWI/SNF related BAF chromatin remodeling complex subunit ATPase 4)

Pathway: Interleukin-7 signaling
Identifier: 10185653
